MW Enzyme Metabolite Associations
Organism: Homo sapiens
Source: Harmonizome
Biomolecular interactions between metabolites and proteins curated from experimental studies

PORCN (Palmitoleoyl-CoA)
COASY, ENPP1, PANK1, PANK2, PANK3, PPCDC (Pantetheine 4'-phosphate; A phosphopantetheine that has formula C11H23N2O7PS. (Chemical Entities of Biological Interest Ontology, CHEBI_16858))
FPGT, GFUS (GDP-L-fucose; A GDP-fucose in which the fucosyl residue has L-configuration. (Chemical Entities of Biological Interest Ontology, CHEBI_17009))
COASY, ENPP1 (3'-Dephospho-CoA)
GART (5'-Phosphoribosylglycinamide)
AOX1 (Gentisate aldehyde)
MUC1 (Phosphatidyl-N-dimethylethanolamine)
CYP1A2, CYP2A13, CYP2A6, CYP2A7, CYP3A4, CYP3A5 (Aflatoxin B1; An aflatoxin having a tetrahydrocyclopenta[c]furo[3',2':4,5]furo[2,3-h]chromene skeleton with oxygen functionality at positions 1, 4 and 11. (Chemical Entities of Biological Interest Ontology, CHEBI_2504))
CYP11A1, CYP17A1, CYP21A2, HSD3B1, HSD3B2 (17alpha-Hydroxypregnenolone; A hydroxypregnenolone carrying an alpha-hydroxy group at position 17. (Chemical Entities of Biological Interest Ontology, CHEBI_28750))
ALDH1B1, ALDH2, ALDH3A2, ALDH7A1, ALDH9A1, BBOX1 (3-Dehydroxycarnitine)
CYP11B1, CYP11B2, CYP21A2, HSD3B1, HSD3B2 (11-Deoxycortisol)
AKR1C1, AKR1C2, AKR1C3, SRD5A1, SRD5A2, SRD5A3 (5alpha-Pregnane-3,20-dione)
ACAA1, ACAA2, EHHADH, HADHA, HADHB (3-Oxooctanoyl-CoA; An oxo-fatty acyl-CoA that results from the formal condensation of the thiol group of coenzyme A with the carboxylic acid group of 3-oxooctanoic acid. (Chemical Entities of Biological Interest Ontology, CHEBI_28264))
